Organism: Homo sapiens
Source: Harmonizome dataset GO Biological Process Annotations
Set type: biological process
Association: gene-biological process associations from curated gene annotations
Measurement: association by literature curation

Genes (29):
ACSM2A, ANGPTL3, ANGPTL4, ANGPTL8, APOA1, APOA5, APOC2, APOC3, APOC4, C1QTNF3, CETP, DGAT2, FITM2, GCKR, GIP, GPIHBP1, HNF4A, LIPC, LPL, MIA2, MLXIPL, NR1H3, PLA2G12B, RORA, SCARB1,
SESN2, SIRT1, SLC25A27, XBP1

Set: triglyceride homeostasis
Any process involved in the maintenance of an internal steady state of triglyceride within an organism or cell. (Gene Ontology, GO_0070328)
Link: http://amigo.geneontology.org/amigo/term/GO:0070328
